Compound: TETOMILAST
Species: Homo sapiens
Database: DGIdb

Targets (4):
- PDE4A (phosphodiesterase 4A): inhibitor; ChEMBL
- PDE4B (phosphodiesterase 4B): inhibitor; ChEMBL
- PDE4C (phosphodiesterase 4C): inhibitor; ChEMBL
- PDE4D (phosphodiesterase 4D): inhibitor; ChEMBL
